negative regulation of interleukin-3 production
Mus musculus, Gene Ontology annotations

Any process that stops, prevents, or reduces the frequency, rate, or extent of interleukin-3 production.

Identifier: GO:0032712
Synonyms: down regulation of interleukin-3 production; down-regulation of interleukin-3 production; downregulation of interleukin-3 production; negative regulation of IL-3 production
Parent terms: is a negative regulation of cytokine production; is a regulation of interleukin-3 production
Regulates: negatively regulates interleukin-3 production
Aspect: biological process
Evidence codes: IEA electronic annotation; ISO sequence orthology

Genes annotated directly (1):
- Havcr2 (hepatitis A virus cellular receptor 2): involved in, IEA; ISO
